Organism: Homo sapiens
Source: Harmonizome dataset Reactome Pathways 2014
Set type: pathway

Genes (20):
- CYP1A1 (cytochrome P450 family 1 subfamily A member 1)
- CYP1A2 (cytochrome P450 family 1 subfamily A member 2)
- CYP2A13 (cytochrome P450 family 2 subfamily A member 13)
- CYP2A6 (cytochrome P450 family 2 subfamily A member 6)
- CYP2A7 (cytochrome P450 family 2 subfamily A member 7)
- CYP2B6 (cytochrome P450 family 2 subfamily B member 6)
- CYP2C18 (cytochrome P450 family 2 subfamily C member 18)
- CYP2C19 (cytochrome P450 family 2 subfamily C member 19)
- CYP2C8 (cytochrome P450 family 2 subfamily C member 8)
- CYP2C9 (cytochrome P450 family 2 subfamily C member 9)
- CYP2D6 (cytochrome P450 family 2 subfamily D member 6 (gene/pseudogene))
- CYP2E1 (cytochrome P450 family 2 subfamily E member 1)
- CYP2F1 (cytochrome P450 family 2 subfamily F member 1)
- CYP2J2 (cytochrome P450 family 2 subfamily J member 2)
- CYP2S1 (cytochrome P450 family 2 subfamily S member 1)
- CYP2W1 (cytochrome P450 family 2 subfamily W member 1)
- CYP3A4 (cytochrome P450 family 3 subfamily A member 4)
- CYP3A43 (cytochrome P450 family 3 subfamily A member 43)
- CYP3A5 (cytochrome P450 family 3 subfamily A member 5)
- CYP3A7 (cytochrome P450 family 3 subfamily A member 7)

Gene set: Xenobiotics
Link: http://www.reactome.org/PathwayBrowser/#/R-HSA-211981
